Organism: Rattus norvegicus
Source: Alliance of Genome Resources disease annotations
Evidence codes: IEA electronic annotation

Associated genes (6):
- Il2 (interleukin 2): marker via orthology, IEA based on IL2 (Hsa)
- RT1-B (RT1 class II, locus B): implicated via orthology, IEA based on HLA-DQB1 (Hsa)
- RT1-Bb (RT1 class II, locus Bb): implicated via orthology, IEA based on HLA-DQB1 (Hsa)
- RT1-Db1 (RT1 class II, locus Db1): implicated via orthology, IEA based on HLA-DRB1 (Hsa)
- RT1-Db2 (RT1 class II, locus Db2): implicated via orthology, IEA based on HLA-DRB1 (Hsa)
- Tnf (tumor necrosis factor): marker via orthology, IEA based on TNF (Hsa)

Disease: amebiasis
A parasitic protozoa infectious disease that involves infection caused by the amoeba Entamoeba histolytica. Amebic invasion of the intestinal lining causes dysentery, colitis or diarrhea. The infection can also spread through the blood to the liver and, rarely, to the lungs, brain or other organs.
Identifier: DOID:9181
Synonyms: amebiases; amebic abscess; Ameboma; amebomas; amoebiases; amoebiasis
Parent terms: is a parasitic protozoa infectious disease
